THIORIDAZINE
Homo sapiens, Probes & Drugs

Targets (86):
- SCN5A (sodium voltage-gated channel alpha subunit 5): biochemical pActivity 5.74; cellular pActivity 5.33
- CHRM4 (cholinergic receptor muscarinic 4): biochemical pActivity 8.05; cellular pActivity 7.53
- SCN1A (sodium voltage-gated channel alpha subunit 1): biochemical pActivity 5.19
- DRD2 (dopamine receptor D2): antagonist; biochemical pActivity 7.57; cellular pActivity 7.69
- EGFR (epidermal growth factor receptor): cellular pActivity 5.53
- SCN2A (sodium voltage-gated channel alpha subunit 2): biochemical pActivity 5.19
- ALB (albumin): biochemical pActivity 5.17
- FYN (FYN proto-oncogene, Src family tyrosine kinase): cellular pActivity 5.3
- ABCB11 (ATP binding cassette subfamily B member 11): biochemical pActivity 4.61
- HTR2A (5-hydroxytryptamine receptor 2A): antagonist; biochemical pActivity 7.7; cellular pActivity 7.72; drug target
- GHSR (growth hormone secretagogue receptor): biochemical pActivity 4.84
- PIM1 (Pim-1 proto-oncogene, serine/threonine kinase): biochemical pActivity 5.16
- CHRNA4 (cholinergic receptor nicotinic alpha 4 subunit): biochemical pActivity 5.58
- ADORA3 (adenosine A3 receptor): biochemical pActivity 4.97
- SCN3A (sodium voltage-gated channel alpha subunit 3): biochemical pActivity 5.19
- RORC (RAR related orphan receptor C): biochemical pActivity 4.78
- CACNA1D (calcium voltage-gated channel subunit alpha1 D): cellular pActivity 5.46
- CYP2C19 (cytochrome P450 family 2 subfamily C member 19): cellular pActivity 5.2
- NFO: biochemical pActivity 4.45
- ADRB1 (adrenoceptor beta 1): biochemical pActivity 4.89
- ADRA2B (adrenoceptor alpha 2B): biochemical pActivity 5.89
- HRH1 (histamine receptor H1): antagonist; biochemical pActivity 7.7; cellular pActivity 7.14
- MAOA (monoamine oxidase A): biochemical pActivity 5.27
- PSMA6 (proteasome 20S subunit alpha 6): biochemical pActivity 4.92
- ADRA2C (adrenoceptor alpha 2C): biochemical pActivity 5.47; cellular pActivity 7.18
- SLC6A3 (solute carrier family 6 member 3): biochemical pActivity 4.79; cellular pActivity 5.67
- ADRA1B (adrenoceptor alpha 1B): antagonist; biochemical pActivity 8.46
- DRD3 (dopamine receptor D3): biochemical pActivity 7.0; cellular pActivity 8.24
- MC4R (melanocortin 4 receptor): biochemical pActivity 5.02
- KMT2A (lysine methyltransferase 2A): biochemical pActivity 5.0
- HTT (huntingtin): biochemical pActivity 4.7
- REP: biochemical pActivity 5.17
- MTOR (mechanistic target of rapamycin kinase): cellular pActivity 4.8
- MC3R (melanocortin 3 receptor): biochemical pActivity 5.03
- DRD5 (dopamine receptor D5): antagonist; biochemical pActivity 5.6
- OPRK1 (opioid receptor kappa 1): biochemical pActivity 6.27; cellular pActivity 5.8
- SIGMAR1 (sigma receptor chaperone 1): biochemical pActivity 6.12; cellular pActivity 6.63
- PDR5: biochemical pActivity 5.89
- ADRA1D (adrenoceptor alpha 1D): biochemical pActivity 7.19
- ADRA1A (adrenoceptor alpha 1A): antagonist; biochemical pActivity 7.78; cellular pActivity 6.33
- DRD1 (dopamine receptor D1): antagonist; biochemical pActivity 7.0; cellular pActivity 6.86
- MAPK1 (mitogen-activated protein kinase 1): biochemical pActivity 4.55
- ADRA2A (adrenoceptor alpha 2A): biochemical pActivity 6.22; cellular pActivity 7.09
- DRD4 (dopamine receptor D4): biochemical pActivity 8.82; cellular pActivity 6.06
- ADRB3 (adrenoceptor beta 3): biochemical pActivity 4.82
- CACNA1F (calcium voltage-gated channel subunit alpha1 F): cellular pActivity 5.46
- RAD52 (RAD52 DNA repair protein): biochemical pActivity 4.87
- FFP: biochemical pActivity 4.45
- HTR1D (5-hydroxytryptamine receptor 1D): biochemical pActivity 5.06
- SLC6A4 (solute carrier family 6 member 4): biochemical pActivity 5.3; cellular pActivity 6.26
- CHRM1 (cholinergic receptor muscarinic 1): biochemical pActivity 6.34; cellular pActivity 8.46
- KDM4E (lysine demethylase 4E): biochemical pActivity 4.4
- PMP22 (peripheral myelin protein 22): biochemical pActivity 4.57
- ABCG2 (ATP binding cassette subfamily G member 2 (JR blood group)): biochemical pActivity 5.18
- HTR1F (5-hydroxytryptamine receptor 1F): biochemical pActivity 5.06
- PDE4D (phosphodiesterase 4D): biochemical pActivity 4.96
- HRH2 (histamine receptor H2): cellular pActivity 6.02
- CYP2D6 (cytochrome P450 family 2 subfamily D member 6 (gene/pseudogene)): cellular pActivity 5.75
- MEN1 (menin 1): biochemical pActivity 5.0
- CHRM3 (cholinergic receptor muscarinic 3): biochemical pActivity 6.07; cellular pActivity 7.38
- CYP1A2 (cytochrome P450 family 1 subfamily A member 2): cellular pActivity 5.03
- HTR1A (5-hydroxytryptamine receptor 1A): antagonist; biochemical pActivity 7.1; cellular pActivity 6.36
- TP53 (tumor protein p53): biochemical pActivity 4.9
- OPRM1 (opioid receptor mu 1): biochemical pActivity 5.3
- HTR2C (5-hydroxytryptamine receptor 2C): antagonist; biochemical pActivity 7.25; cellular pActivity 7.5
- ALDH1A1 (aldehyde dehydrogenase 1 family member A1): biochemical pActivity 7.9
- MALT1 (MALT1 paracaspase): biochemical pActivity 5.46
- HTR2B (5-hydroxytryptamine receptor 2B): biochemical pActivity 7.48
- CYP3A4 (cytochrome P450 family 3 subfamily A member 4): biochemical pActivity 4.5
- KCNJ6 (potassium inwardly rectifying channel subfamily J member 6): antagonist; biochemical pActivity 4.2
- NPY1R (neuropeptide Y receptor Y1): biochemical pActivity 4.62
- CACNA1C (calcium voltage-gated channel subunit alpha1 C): biochemical pActivity 6.24; cellular pActivity 5.88
- NPSR1 (neuropeptide S receptor 1): biochemical pActivity 4.9
- CACNA1S (calcium voltage-gated channel subunit alpha1 S): cellular pActivity 5.46
- ADRB2 (adrenoceptor beta 2): biochemical pActivity 4.72
- HTR6 (5-hydroxytryptamine receptor 6): inverse agonist; biochemical pActivity 7.2; cellular pActivity 7.32
- HTR1B (5-hydroxytryptamine receptor 1B): biochemical pActivity 5.06
- STAT6 (signal transducer and activator of transcription 6): biochemical pActivity 4.5
- CHRM5 (cholinergic receptor muscarinic 5): biochemical pActivity 7.89; cellular pActivity 8.1
- MAPT (microtubule associated protein tau): biochemical pActivity 4.7
- CHRM2 (cholinergic receptor muscarinic 2): biochemical pActivity 6.51; cellular pActivity 6.97
- SLC6A2 (solute carrier family 6 member 2): biochemical pActivity 5.03; cellular pActivity 5.81
- GMNN (geminin DNA replication inhibitor): biochemical pActivity 4.85
- HTR7 (5-hydroxytryptamine receptor 7): inverse agonist; biochemical pActivity 7.1; cellular pActivity 6.74
- KCNH2 (potassium voltage-gated channel subfamily H member 2): inhibitor; biochemical pActivity 7.02; cellular pActivity 6.06
- LMNA (lamin A/C): biochemical pActivity 4.75
